Organism: Rattus norvegicus
Source: Alliance of Genome Resources disease annotations
Evidence codes: IEA electronic annotation

Associated genes (1):
- Sumf1 (sulfatase modifying factor 1): implicated via orthology, IEA based on SUMF1 (Hsa), Sumf1 (Mmu)

Disease: mucosulfatidosis
A sphingolipidosis that is characterized by leukodystrophy, ichthyosis, skeletal abnormalities and shortened life expectancy and has material basis in mutation in the SUMF1 gene that results in deficiency in multiple sulfatase enzymes.
Identifier: DOID:0050441
Synonyms: juvenile sulfatidoses; juvenile sulfatidosis; MSD; multiple sulfatase deficiencies; multiple sulfatase deficiency; multiple sulfatase deficiency disease
Parent terms: is a autosomal recessive disease; is a sphingolipidosis; is a Sulfatidosis
